GO term: cellular response to nutrient
Species: Drosophila melanogaster
Database: Gene Ontology annotations
Description: Any process that results in a change in state or activity of a cell (in terms of movement, secretion, enzyme production, gene expression, etc.) as a result of a nutrient stimulus.
Identifier: GO:0031670
Parent terms: is a response to nutrient; is a cellular response to nutrient levels; is a cellular response to chemical stimulus
Child terms with annotated genes: cellular response to methionine (1)
Aspect: biological process
Evidence codes: IDA direct assay; IMP mutant phenotype

Genes annotated directly (5):
- mir-305 (mir-305 stem loop): involved in, IMP PMID:25367037
- Mob4 (MOB kinase activator 4): involved in, IMP PMID:31167138
- mTor (mechanistic Target of rapamycin): involved in, IDA PMID:21951762
- Myc (Myc): involved in, IDA PMID:21951762
- sug (sugarbabe): involved in, IDA PMID:12426388

Further genes annotated to more specific terms (1):
- CG11596 (uncharacterized protein)
